neutrophil clearance (GO:0097350)
Rattus norvegicus, miEAA, GO Annotations indirect mature

microRNAs (1):
- rno-miR-141-3p
